Organism: Mus musculus
Source: miEAA, miRWalk GO mature

microRNAs (10):
- mmu-miR-24-3p
- mmu-miR-340-5p
- mmu-miR-7b-5p
- mmu-miR-124-3p
- mmu-miR-149-5p
- mmu-let-7b-5p
- mmu-miR-96-5p
- mmu-miR-15a-5p
- mmu-miR-324-3p
- mmu-miR-17-5p

microRNA set: GO0050919 negative chemotaxis
